Organism: Homo sapiens
Source: Harmonizome dataset DGIdb Drug Targets 2026
Set type: drug
Association: protein-drug associations by data aggregation and curation
Measurement: association by data aggregation

Genes (16):
KCNJ2 HCN4 CACNA1F CACNA1D CACNA1S CACNA1C SCN7A SCN11A SCN3A SCN2A SCN4A SCN8A SCN1A SCN10A SCN9A SCN5A

Set: DRONEDARONE HYDROCHLORIDE
Link: https://dgidb.org/results?searchType=drug&searchTerms=DRONEDARONE HYDROCHLORIDE
